CSA-POLIIa complex (human)
Homo sapiens, Enrichr library CORUM

Set type: subunits of a protein complex or assembly
Resource: http://mips.helmholtz-muenchen.de/genre/proj/corum/

Genes (14):
- COPS8 (COP9 signalosome subunit 8)
- COPS4 (COP9 signalosome subunit 4)
- RBX1 (ring-box 1)
- CUL4A (cullin 4A)
- COPS7B (COP9 signalosome subunit 7B)
- POLR2A (RNA polymerase II subunit A)
- GPS1 (G protein pathway suppressor 1)
- COPS7A (COP9 signalosome subunit 7A)
- COPS5 (COP9 signalosome subunit 5)
- ERCC8 (ERCC excision repair 8, CSA ubiquitin ligase complex subunit)
- DDB1 (damage specific DNA binding protein 1)
- COPS6 (COP9 signalosome subunit 6)
- COPS2 (COP9 signalosome subunit 2)
- COPS3 (COP9 signalosome subunit 3)
